Organism: Homo sapiens
Source: KEA3, GTEx.coexp library
Content: genes co-expressed with the kinase across GTEx samples

Co-expressed genes (300):
DENND2C, CHERP, UTP6, HNRNPM, NUP160, SMC6, WDR33, CEP44, PLEKHA8, GTF3C4, PCF11, ZFC3H1, ZNF133, KDM2A, ZNF823, ANKRD26, ZFP62, BMS1, RBM26, CCDC66, BAZ2A, HPS4, LRBA, SUN1, TAF5,
ZNF431, NAA25, LINC02210, POLA1, DDX31, ZNF662, RPRD2, SPICE1, NUMA1, ZCCHC8, MMS19, TULP3, BCLAF1, DUSP11, SCAF4, PRR14L, GTF3C2, GPATCH1, KHSRP, IP6K2, ANKHD1, UBXN7, MED23, TAF4, DHX38,
TUBD1, RBBP6, DROSHA, SMARCAD1, KANSL1, HECTD1, TIAL1, NSD1, NRBP1, ZNF292, EP300, GTF3C1, MTBP, SMC5, DDX27, MCM3AP-AS1, TEX10, NOC2L, UHRF2, UCKL1, CREBBP, FAN1, ZNF519, CEP95, KANSL2,
SNRNP200, PPP4R3A, CASP8AP2, AP4E1, TAS2R5, PCID2, ZC3H11A, TRRAP, HAUS5, ZNF623, KDM2B, PLA2G4B, SPTBN5, EXOSC10, PHIP, BDP1, EDRF1, EP400, ZNF236, YLPM1, GAPVD1, WDR75, ZNF7, EYA3, CHD8,
UBAP2, DIDO1, SETD2, RELCH, REV1, DIS3L2, KMT2A, MAU2, CCAR1, KDM5C, RTTN, TSC2, MGA, PDCD11, UBN2, MDN1, ERCC6, INTS2, NAA35, ATAD2B, INO80, GTF3C5, VPS36, PAXBP1, ARK2N,
NACA, NUP133, SHPRH, DNAJC9, ZNF770, UBR5, CEP295, ZNF502, AKAP9, CDK13, MTREX, RBM12B, INO80D, ZNF132, TRMT44, CAD, CNOT6, ZNF16, TTC21B, AFG2B, SUDS3, MCM3AP, SLTM, DCAF17, SUPT16H,
PLAG1, ZSCAN12, SFPQ, TARDBP, ADNP, DIS3, USP7, PHRF1, SSRP1, ZBTB5, PATJ, PIAS3, PI4KB, N4BP3, NPEPPS, PHACTR4, XPO1, ZNF841, ZNF525, GBF1, NYNRIN, HUWE1, SH3PXD2A, U2SURP, LRCH3,
PRPF39, ERCC3, DVL2, YTHDC1, TRMT13, TCERG1, KMT2C, BPTF, DOP1A, NUP205, PRPF6, JMJD7, ARID1B, PAXIP1, RAD50, AARS2, RCOR3, RARG, LRIG2, MBTD1, SCRIB, TFAP4, FIGNL1, TSC1, RALGAPB,
TRIT1, DGCR8, YTHDC2, ZNF212, GCN1, RFX7, PLEC, RBL1, FAM135A, SRRM1, CNOT1, ZNF202, ZNF462, BIRC6, ZNF207, PRRC2C, ZFYVE26, PRPF8, TUG1, MALT1, HAUS3, SAFB, RBM25, TAB3, ZW10,
CPSF6, NIPBL, BTAF1, DDX46, MARCHF7, USP6NL, TUT4, SF3B3, INTS11, QSER1, SKIC3, CHD9, PPT2, ZDHHC21, AHDC1, METTL3, SASS6, NFRKB, C12orf56, LIG3, NFX1, RBM5, KAT6B, RIF1, UNK,
CDC23, MKS1, CRAMP1, SART3, INCENP, ZNF507, ELP2, NOL11, PALB2, RBM33, TP73, ANAPC1, BRD1, PRPF40A, EGFL8, MORC3, SMG1, CDAN1, PRP4K, FHIP1A, RINT1, ORC2, SEC24C, UBAP2L, NUP153,
GPR157, ZNF543, ZC3H4, HMGXB4, ZNF283, RBM41, MED17, SDHAP1, GPATCH8, SMC3, CLOCK, FOXJ3, PTPN23, AASDH, ILF3, NELFA, NCOR2, FNBP4, CNOT2, CTDSPL2, EIF2B5, CAMSAP1, ZNF638, ZBTB35, GIGYF1

Kinase: MAP3K4 (mitogen-activated protein kinase kinase kinase 4)
